Compounds and their targets, Probes & Drugs
Organism: Homo sapiens

PD233687: MAPT (biochemical pActivity 5.85)
PD229560: MAPT (biochemical pActivity 5.85); TGR (biochemical pActivity 4.45)
PD148548: MAPT (biochemical pActivity 5.88)
PD228689: MAPT (biochemical pActivity 5.88); THRB (biochemical pActivity 7.6)
PD226577: MAPT (biochemical pActivity 5.88); USP2 (biochemical pActivity 5.0); TGR (biochemical pActivity 4.5)
WAY-305469: MAPT (biochemical pActivity 5.9)
CL-350309: MAPT (biochemical pActivity 5.9); ALDH1A1 (biochemical pActivity 4.75)
Stearda: MAPT (biochemical pActivity 5.9); KMT2A (biochemical pActivity 5.6); MEN1 (biochemical pActivity 5.6)
PD232997: MAPT (biochemical pActivity 5.9); LMNA (biochemical pActivity 7.85)
PD233199: MAPT (biochemical pActivity 5.9); SMN1 (biochemical pActivity 4.45); THRB (biochemical pActivity 4.95)
PD230204: MAPT (biochemical pActivity 5.92)
WAY-310330: MAPT (biochemical pActivity 5.92); APP (biochemical pActivity 4.4); ADORA1 (cellular pActivity 5.57)
PD144859: MAPT (biochemical pActivity 5.92); MAPK1 (biochemical pActivity 5.1); KDM4E (biochemical pActivity 4.55)
RG-14620: MAPT (biochemical pActivity 5.95)
PD232041: MAPT (biochemical pActivity 5.95)
PD232602: MAPT (biochemical pActivity 5.95)
PD232801: MAPT (biochemical pActivity 5.95)
PD233598: MAPT (biochemical pActivity 5.95); RXFP1 (biochemical pActivity 5.5); THRB (biochemical pActivity 8.1)
PD227810: MAPT (biochemical pActivity 5.95); TP53 (biochemical pActivity 5.7)
PD231556: MAPT (biochemical pActivity 5.95); TP53 (biochemical pActivity 6.9)
WAY-299490: MAPT (biochemical pActivity 6.0)
WAY-331956: MAPT (biochemical pActivity 6.0)
PD148546: MAPT (biochemical pActivity 6.0)
PD226397: MAPT (biochemical pActivity 6.0)
PD231687: MAPT (biochemical pActivity 6.0)
PD232871: MAPT (biochemical pActivity 6.0)
PD233668: MAPT (biochemical pActivity 6.0)
WAY-643404: MAPT (biochemical pActivity 6.0); FFP (biochemical pActivity 5.5); POLB (biochemical pActivity 4.4)
PD231036: MAPT (biochemical pActivity 6.0); GAA (biochemical pActivity 4.9); RXFP1 (biochemical pActivity 4.4)
PD230663: MAPT (biochemical pActivity 6.0); LMNA (biochemical pActivity 4.5)
PD226333: MAPT (biochemical pActivity 6.0); TP53 (biochemical pActivity 4.5)
Astrophloxine: MAPT (biochemical pActivity 6.01)
PD020524: MAPT (biochemical pActivity 6.05)
WAY-625884: MAPT (biochemical pActivity 6.05)
C2A: MAPT (biochemical pActivity 6.05)
PD228318: MAPT (biochemical pActivity 6.05)
PD229743: MAPT (biochemical pActivity 6.05)
PD232936: MAPT (biochemical pActivity 6.05); FTL (biochemical pActivity 4.45)
PD233653: MAPT (biochemical pActivity 6.05); LMNA (biochemical pActivity 8.3)
PD233359: MAPT (biochemical pActivity 6.05); POLB (biochemical pActivity 5.6); TDP1 (biochemical pActivity 4.55)
